# gap junction hemi-channel activity (GO:0055077)

Organism: Mus musculus
Source: miEAA, GO Annotations indirect mature

microRNAs (20):
mmu-miR-19b-3p, mmu-miR-222-3p, mmu-miR-19a-3p, mmu-miR-503-3p, mmu-miR-467f, mmu-miR-425-5p, mmu-miR-8118, mmu-miR-16-1-3p, mmu-miR-466q, mmu-miR-1a-3p, mmu-miR-181a-5p, mmu-miR-669c-3p, mmu-miR-324-3p, mmu-miR-206-3p, mmu-miR-30e-5p, mmu-miR-144-3p, mmu-miR-7b-5p, mmu-miR-466f-3p, mmu-miR-7212-3p, mmu-miR-672-3p
